# Proteins Involved in Glomerulonephritis

Organism: Homo sapiens
Source: Enrichr library Elsevier Pathway Collection
Set type: genes taking part in a curated pathway
Resource: http://www.transgene.ru/disease-pathways/

Genes (121):
CX3CL1 TNFRSF1A MDK TNFRSF6B TLR5 PIK3CA SRC TNFRSF1B PRF1 ELANE P2RX7 CD28 CFH CTLA4 CCN2 F2 FTH1 CXCL10 PDGFD AXL KL r_IgG-2a CD40LG CERT1 CMA1
SELP STAT3 EDN1 C5 ADM PDCD1 GAS6 THBS2 TNF IL2 CCL3 PIK3CG SERPINE1 CXCL8 TLR3 PPARA ALOX5 CFB SLIT2 F2R CFHR5 SYK CCR5 MRC1 FCGR2A
LIF ITGA1 NOS2 C1QA CD55 MST1 CXCL2 FCGR2B CSF1 CCL5 COL4A5 CXCL16 ALB COL4A3 ICAM1 CXCL9 IFNG MAPK8 CR1L CXCR3 TLR4 CCR2 TNFRSF13B MPO SELE
PLAT NOS3 DICER1 CD86 CD59 FAS CD4 OTUB1 C5AR1 TLR2 IL27 AGTR1 MIF TLR7 IL6 IL17A VCAM1 CCR1 TLR9 F3 PTGS2 TBX21 IL18 BMP7 ESR1
CSF2 FCER1G EGFR MMP9 SPP1 AGT HGF INS IL1B VEGFA FN1 CD80 EBI3 CR2 TGFB1 MAPK14 CX3CR1 MMP2 LYN PRTN3 CCL2
